adenylate cyclase-activating serotonin receptor signaling pathway
Gallus gallus, Gene Ontology annotations

An adenylate cyclase-activating G protein-coupled receptor signaling pathway initiated by serotonin binding to its receptor, and ending with the regulation of a downstream cellular process.

Identifier: GO:0007192
Synonyms: serotonin receptor, adenylyl cyclase activating pathway
Parent terms: is a adenylate cyclase-activating G protein-coupled receptor signaling pathway; is a serotonin receptor signaling pathway
Aspect: biological process
Evidence codes: IEA electronic annotation

Genes annotated directly (3):
- HTR6 (5-hydroxytryptamine receptor 6): involved in, IEA
- ADCY6 (adenylate cyclase 6): involved in, IEA
- HTR4 (5-hydroxytryptamine receptor 4): involved in, IEA
